GO term: autophagosome membrane docking
Species: Gallus gallus
Database: Gene Ontology annotations
Description: The initial attachment of an autophagosome membrane to a target membrane, mediated by proteins protruding from the membrane of the vesicle and the target membrane. Docking requires only that the two membranes come close enough for these proteins to interact and adhere.
Identifier: GO:0016240
Synonyms: autophagic vacuole docking
Parent terms: is a organelle localization by membrane tethering; part of autophagosome maturation
Aspect: biological process
Evidence codes: IBA biological aspect of ancestor; IEA electronic annotation

Genes annotated directly (1):
- ATG14 (autophagy related 14): involved in, IBA; IEA

Genes annotated directly: involved in, IEA (5):
ATP2A2, VMP1, STX17, SNAP29, CALM1
